GO term: mating pheromone secretion involved in positive regulation of conjugation with cellular fusion
Species: Candida tropicalis MYA-3404
Database: Gene Ontology annotations
Description: The regulated release of a mating pheromone, a peptide hormone that induces a behavioral or physiological response(s) from a responding organism or cell, that positively regulates a conjugation process that results in the union of cellular and genetic information from compatible mating types.
Identifier: GO:0071631
Synonyms: mating-type pheromone secretion involved in conjugation with cellular fusion
Parent terms: is a positive regulation of conjugation with cellular fusion; is a mating pheromone secretion
Aspect: biological process
Evidence codes: IEA electronic annotation

Genes annotated directly (1):
- HST6 (ATP-binding cassette alpha-factor transporter): acts upstream of or within, IEA
